# INTELLECTUAL DISABILITY

Organism: Homo sapiens
Source: Enrichr library ClinVar 2025
Set type: genes associated with a disease
Resource: https://www.ncbi.nlm.nih.gov/clinvar/

Genes (497):
TCF7L2 POTEF KCNK4 ZDHHC9 UPF3B IL1RAPL1 SP8 KMT2C COL4A1 OFD1 DYNC1H1 GDI1 MEA1 GALC GLDC WWOX CDH15 CRADD WASHC4 KMT2B GATA4 HNRNPH2 CREBBP AMPD2 ATRX
PTPN11 WASF1 RELN GPT2 TSPAN7 STAG2 CLCN4 LLGL1 SLC2A1 KMT2D LOC102724560 AP4S1 FERRY3 TBL1XR1 NPC1 SAMD9 EP300 FTCD BCKDHA CHD7 CASK ARFGEF1 MTHFR UNC80 MBD5
EMC10 ATP7A CDK13 PQBP1 MBOAT7 TBC1D24 ACSL4 SMC3 AFG3L2 CACNG2 DIP2B SVBP LZTR1 ATM RAI1 POLGARF DYNC2H1 FAT4 TANGO2 NAGLU PIK3R2 EDC3 ELP2 MPZ MED13L
DDX3X ZMYM3 DIAPH1 SMARCA4 TAF1 KCNH1 KCNQ2 MMP25 GJB2 LINGO1 CSNK2A2 ZNF711 ST3GAL3 DNAH1 SLC6A8 HDAC4 GNB1 DYRK1A FRMPD4 TSC1 CHD6 CERT1 TNIK TUBGCP6 KCNMA1
NLGN3 PNKP VCP PHF21A BRCA2 IFT172 MEF2C SIN3A FBXO11 WDR62 CNKSR2 UBA5 NLGN4X CDK5RAP2 ASXL1 FLNA TRAPPC2L TBR1 ASXL3 CLTC GABRA1 NSD1 FOXP2 COG6 UBE2A
TRPM3 USP9X POLR3A GPC3 PRSS12 SLX4 RAB39B TUBB3 ANKLE2 SOX3 RPL15 PMM2 FTSJ1 GNAO1 CNTNAP2 NF1 THOC6 CDK8 RNASE12 MAGEL2 WAC CCDC22 HCN1 HR OTUD6B
CRB1 LAMA2 DVL1 RPS6KA3 DDX23 SH3BP2 ZNF148 IGF1R KCTD7 TMEM147 HEXA POU3F3 RARB FBXO31 SGSH ACTL6B SPTBN5 NTRK1 KCNN2 CHAMP1 ARID1A KIAA0586 SMARCB1 PIGL SHANK3
TECR SLC6A1 FGD1 KCTD11 ITPR1 TMEM67 GRIK5 NRXN2 SETD5 WDR81 QRICH1 TECPR2 HACE1 CYFIP2 SATB2 PCNT KDM6A SOS1 KIF4A ZEB2 ARSA ASH1L DHX37 ADAT3 ABCD1
IQSEC2 SET GABRB3 TTR SBDS SMAD4 NFIB POLR3B PACS1 SYN1 CLCN2 SRSF1 CAMK2A SETD2 SIX3 ZMYND11 OTOG MOCS1 NUS1 PAFAH1B1 CCDC88C SHANK2 PAX8 ENPP1 DNMT3A
ZNF142 BRWD3 TINAGL1 KAT6A ACTG1 CC2D1A ALG13 CAMTA1 NPRL3 AGO1 PLP1 OGT NUDT2 AUTS2 SOX9 FMN2 TRIP12 PPP2R1A FMR1 CLN8 LRP2 SPTAN1 SMARCA2 SLTM NFIX
ATP1A3 SCN2A EPG5 SMC1A ARHGEF6 TRIO GLI3 STIL HRAS GABRG2 LGALS12 ACTN4 PGAP1 FOXG1 MID2 LAMC3 POGZ MBTPS2 NDUFA1 KIF1A SYP ARX LINS1 PIGG MCPH1
PPP2R5D ALDH18A1 PHIP TSC2 NTF4 SON TERT METTL5 LARP7 ATP7B YY1 ABCB7 NAA15 NRXN1 STEEP1 MTOR CACNA1A CUL4B CHD3 POF1B ACOD1 ULK4 MED12 MYO15A NTRK2
RBM10 PURA MECP2 GPRIN1 PEX7 BCS1L AMER1 SLC13A5 ATIC KCNQ5 SNAP25 SOX2 PRICKLE1 BPTF LMAN2L ARHGEF7 TTC8 KANSL1 KDM1A DSCAM POMT2 CDKL5 TMLHE TRAPPC9 QARS1
UBE3A PHF6 NGLY1 ALG3 KCNQ3 CDK20 GRIN2A CTNNB1 KMT5B TLK2 ANO5 PCDH10 PHF8 EHMT1 KATNB1 NCAPD3 BCOR DEAF1 KCNB1 CUX2 IMPA1 PTCH1 SKI AP4M1 UBE3B
ADNP ASPM NAGA RLIM GRIA1 HDAC8 USP27X ZBTB18 DEPDC5 KIF7 TANC2 ZNF292 SCN8A CLN3 TUSC3 CEP290 PAX3 PTEN HUWE1 NEXMIF HECW2 FGFR3 NEDD4L SLC46A1 AP3B2
RORA PCGF2 EPB41L1 GATAD2B MSL3 COG1 MPP3 AFF2 MTR MYT1L SCN1A MYBPC3 PGK1 SLC9A7 AHI1 GRIA3 ARID1B METTL23 NAA10 VPS13B CPAP H3-3B STXBP1 NALCN GAMT
PAH ANK2 LMNA KMT2A NDST1 FUCA1 CYP27A1 AGTR2 NHS AHDC1 TCF20 MAN2B1 GABRB2 AGA GRIN2B KDM6B KAT6B RUSC2 DPP6 DOCK8 ALMS1 NPHP1 DMD SOBP GABRD
CHD8 BRAT1 DOCK6 COL2A1 CACNA1D COL4A2 FBXL3 CAMK2G GLB1 ST3GAL5 RNASE1 MED23 EBF3 NSUN2 FOXP1 TMEM240 KDM5C PACS2 ARSL ZFYVE26 PUF60 AP3B1 SHANK1 ZC3H14 ARFGEF2
SLC25A21 EEF1A2 WDR37 FANCD2 TSEN34 CTCF EIF3F MANBA AP4B1 TSEN54 TAF13 WDR19 MAPK1 CRBN TH CLASP1 CACNA1G CNOT3 ANK3 OCRL ARF3 GATM RALA BRME1 SMPD1
KDM5B ZBTB20 HCFC1 SETBP1 KYNU PMEPA1 PPP3CA SYNE1 CORIN GRIN2D NSDHL CAMK2B HIVEP2 CIC HOXA1 ANKRD11 LAMA1 ATP1A4 ZSWIM6 UBR1 ZNF41 SYNGAP1
